# G protein-coupled receptor homodimeric complex

Organism: Rattus norvegicus
Source: Gene Ontology annotations
Aspect: cellular component
Evidence codes: ISO sequence orthology

A protein complex that contains two G protein-coupled receptors (GPCRs) of the same subtype. Formation of a GPCR homodimer may be important for the transport of newly formed receptors to the cell surface, and the function of the receptor.

Genes annotated directly (3):
- Grm1 (glutamate metabotropic receptor 1): part of, ISO
- Lrrc15 (leucine rich repeat containing 15): part of, ISO
- Sstr1 (somatostatin receptor 1): part of, ISO

Identifier: GO:0038038
Synonyms: G-protein coupled receptor homodimer; G-protein coupled receptor homodimeric complex; GPCR homodimer
Parent terms: is a G protein-coupled receptor dimeric complex
